# PMC11018997__F6

Organism: Homo sapiens
Source: Harmonizome dataset PFOCR Pathway Figure Associations 2024
Set type: pathway
Association: protein-pathway associations extracted from figures in published literature
Measurement: association by literature curation

Multiple functions of the nonstructural protein 3D in picornavirus infection (Pathway Figure Optical Character Recognition, )

Genes (8):
IRF9 TYK2 IFNAR2 IRF7 TANK MAVS IRF3 NOD2

Study: PMC11018997
Link: https://pfocr.wikipathways.org/figures/PMC11018997__F6.html
